Organism: Homo sapiens
Source: GenCC gene-disease validity submissions

Genes (1):
- ATP7A (ATPase copper transporting alpha): strong (x-linked, Genomics England PanelApp); supportive (x-linked, Orphanet) PMID:20301586; definitive (x-linked, G2P) PMID:7842019 PMID:8923001; strong (x-linked, PanelApp Australia) PMID:7842019 PMID:21221114

Disease: occipital horn syndrome
Identifier: MONDO:0010572
